Phenotype: Temporal cortical atrophy
Species: Homo sapiens
Database: Human Phenotype Ontology gene annotations
Description: Atrophy of the temporal cortex.
Identifier: HP:0007112
Parent terms: is a Cerebral cortical atrophy
Child terms with annotated genes: Hippocampal atrophy (11)

Genes with this phenotype in their diseases (17):
- ADARB1 (adenosine deaminase RNA specific B1): neurodevelopmental disorder with hypotonia, microcephaly, and seizures (OMIM:618862, 1/4)
- AHDC1 (AT-hook DNA binding motif containing 1): AHDC1-related intellectual disability - obstructive sleep apnea - mild dysmorphism syndrome (OMIM:615829, 1/1)
- APOE (apolipoprotein E): Alzheimer disease 4 (OMIM:606889, 1/1)
- CHMP2B (charged multivesicular body protein 2B): Progressive non-fluent aphasia (ORPHA:100070, very frequent)
- COG1 (component of oligomeric golgi complex 1): COG1-CDG (ORPHA:263508, occasional)
- CYB5A (cytochrome b5 type A): Autosomal recessive methemoglobinemia (ORPHA:621, occasional)
- CYB5R3 (cytochrome b5 reductase 3): Autosomal recessive methemoglobinemia (ORPHA:621, occasional)
- GRN (granulin precursor): Progressive non-fluent aphasia (ORPHA:100070, very frequent)
- MAPT (microtubule associated protein tau): Progressive non-fluent aphasia (ORPHA:100070, very frequent)
- OPHN1 (oligophrenin 1): X-linked intellectual disability-cerebellar hypoplasia syndrome (ORPHA:137831, occasional)
- PDE6D (phosphodiesterase 6D): Joubert syndrome 22 (OMIM:615665, 1/1)
- PSEN1 (presenilin 1): Progressive non-fluent aphasia (ORPHA:100070, very frequent)
- PSEN2 (presenilin 2): Alzheimer disease 4 (OMIM:606889, 1/1)
- RAB3A (RAB3A, member RAS oncogene family): Spinocerebellar ataxia 52 (OMIM:621535, 1/1)
- TMEM106B (transmembrane protein 106B): Progressive non-fluent aphasia (ORPHA:100070, very frequent)
- TREM2 (triggering receptor expressed on myeloid cells 2): Progressive non-fluent aphasia (ORPHA:100070, very frequent)
- VCP (valosin containing protein): inclusion body myopathy with Paget disease of bone and frontotemporal dementia type 1 (OMIM:167320); Progressive non-fluent aphasia (ORPHA:100070, very frequent)

Further genes annotated to more specific terms (11):
- ABCA7 (ATP binding cassette subfamily A member 7)
- BICRA (BRD4 interacting chromatin remodeling complex associated protein)
- CAMTA1 (calmodulin binding transcription activator 1)
- CPA6 (carboxypeptidase A6)
- GRM7 (glutamate metabotropic receptor 7)
- KDM5A (lysine demethylase 5A)
- MDGA2 (MAM domain containing glycosylphosphatidylinositol anchor 2)
- NEK1 (NIMA related kinase 1)
- RNU4-2 (RNA, U4 small nuclear 2)
- RNU4ATAC (RNA, U4atac small nuclear)
- SLITRK2 (SLIT and NTRK like family member 2)
